Organism: Mus musculus
Source: CellMarker 2.0
Tissue: Brain
Condition: Glioma

Marker genes (5):
- Aldh1l1 (aldehyde dehydrogenase 1 family, member L1): experiment (PMID 34399888)
- Gfap (glial fibrillary acidic protein): experiment (PMID 34399888)
- Gja1 (gap junction protein, alpha 1): experiment (PMID 32621641)
- S100b (S100 protein, beta polypeptide, neural): experiment (PMID 34399888)
- Slc1a3 (solute carrier family 1 (glial high affinity glutamate transporter), member 3): experiment (PMID 34399888)

Cell type: Astrocyte, Brain, Glioma
Cell Ontology: CL:0000127
Papers: Multimodal single-cell analysis reveals distinct radioresistant stem-like and progenitor cell populations in murine glioma. Glia 2020 (PMID 32621641) | Sequential fate-switches in stem-like cells drive the tumorigenic trajectory from human neural stem cells to malignant glioma. Cell research 2021 (PMID 33390587) | NF1 regulates mesenchymal glioblastoma plasticity and aggressiveness through the AP-1 transcription factor FOSL1. eLife 2021 (PMID 34399888)
